# PD230481

Organism: Homo sapiens
Source: Probes & Drugs

Targets (4):
- FTL (ferritin light chain): biochemical pActivity 5.0
- LMNA (lamin A/C): biochemical pActivity 4.85
- MAPT (microtubule associated protein tau): biochemical pActivity 4.95
- TP53 (tumor protein p53): biochemical pActivity 4.95
